# positive regulation of mesenchymal cell apoptotic process (GO:2001055)

Organism: Mus musculus
Source: miEAA, GO Annotations indirect mature

microRNAs (7):
mmu-miR-181a-5p, mmu-miR-329-3p, mmu-miR-362-3p, mmu-miR-466i-3p, mmu-miR-615-5p, mmu-miR-684, mmu-miR-712-5p
